Organism: Macaca mulatta
Source: Gene Ontology annotations
Aspect: biological process
Evidence codes: IBA biological aspect of ancestor; IEA electronic annotation; ISS sequence or structural similarity

Genes annotated directly (3):
- CHRNA10 (cholinergic receptor nicotinic alpha 10 subunit): involved in, IBA; IEA
- CHRNA9 (cholinergic receptor nicotinic alpha 9 subunit): involved in, IBA; IEA
- SLC6A4 (solute carrier family 6 member 4): involved in, ISS

Genes annotated directly: involved in, IBA (14):
CHRNA1 CHRNA2 CHRNA3 CHRNA4 CHRNA5 CHRNA6 CHRNB1 CHRNB2 CHRNB3 CHRNB4 CHRND CHRNE CHRNG LOC719678

Genes annotated directly: involved in, IEA (6):
ASIC3, P2RX4, P2RX7, SCN3B, SCN5A, ZNF319

Further genes annotated to more specific terms (22):
CACNA2D1, SCN2B, SCN11A, TRPM4, CACNA1I, SCN4B, CACNB2, ATP5IF1, KCNH2, CACNA1C, SCN2A, SCN8A, SCN9A, CACNA1H, SCN10A, SCN1A, SCN3A, HCN4, SCN1B, CACNA1D, CACNA1G, SCN4A

GO term: membrane depolarization
The process in which membrane potential decreases with respect to its steady-state potential, usually from negative potential to a more positive potential. For example, the initial depolarization during the rising phase of an action potential is in the direction from the negative steady-state resting potential towards the positive membrane potential that will be the peak of the action potential.
Identifier: GO:0051899
Parent terms: is a regulation of membrane potential
Child terms with annotated genes: mitochondrial depolarization (1); membrane depolarization during action potential (23)
